TMEM14B (Homo sapiens): relations recorded in curated interaction databases

TMEM14B interacts with ABHD16A (IntAct/BioGRID) [PMID 32296183]; ABHD5 (IntAct/BioGRID) [PMID 32296183]; ACSL5 (IntAct/BioGRID) [PMID 32296183]; ADAM33 (BioGRID) [PMID 32296183]; AGPAT3 (IntAct/BioGRID) [PMID 32296183]; AGPAT4 (IntAct/BioGRID) [PMID 32296183]; AGR3 (IntAct/BioGRID) [PMID 32296183]; AGTRAP (IntAct/BioGRID) [PMID 21516116]; APOC2 (BioGRID) [PMID 32296183]; APOC4 (IntAct/BioGRID) [PMID 32296183]; ARL6IP1 (IntAct/BioGRID) [PMID 32296183]; ARL8B (IntAct/BioGRID) [PMID 32296183]; ARV1 (IntAct/BioGRID) [PMID 32296183]; ATP13A1 (IntAct/BioGRID) [PMID 32296183]; B4GALT7 (IntAct/BioGRID) [PMID 32296183]; BIK (IntAct/BioGRID) [PMID 32296183]; BLCAP (IntAct/BioGRID) [PMID 32296183]; BMP10 (IntAct/BioGRID) [PMID 32296183]; BTN2A2 (IntAct/BioGRID) [PMID 32296183]; C10orf67 (IntAct/BioGRID) [PMID 32296183]; C14orf180 (IntAct/BioGRID) [PMID 32296183]; C1GALT1 (BioGRID) [PMID 32296183]; C2CD2L (IntAct/BioGRID) [PMID 32296183]; CACTIN (BioGRID) [PMID 33961781]; CCL4 (IntAct/BioGRID) [PMID 32296183].
TMEM14B interacts with CD79A (IntAct/BioGRID) [PMID 32296183]; CDK11B (BioGRID) [PMID 33961781]; CDK12 (BioGRID) [PMID 33961781]; CEPT1 (IntAct/BioGRID) [PMID 32296183]; CFHR5 (IntAct/BioGRID) [PMID 32296183]; CIDEB (IntAct/BioGRID) [PMID 32296183]; CLDN10 (IntAct/BioGRID) [PMID 32296183]; CLDND2 (IntAct/BioGRID) [PMID 32296183]; CMTM5 (IntAct/BioGRID) [PMID 32296183]; CMTM8 (IntAct/BioGRID) [PMID 32296183]; CNIH2 (IntAct/BioGRID) [PMID 32296183]; CNIH3 (IntAct/BioGRID) [PMID 32296183]; CNIH4 (IntAct/BioGRID) [PMID 32296183]; COMT (IntAct/BioGRID) [PMID 32296183]; CPLX4 (IntAct/BioGRID) [PMID 32296183]; CREB3 (IntAct/BioGRID) [PMID 21516116]; CREB3L1 (IntAct/BioGRID) [PMID 32296183]; CWC25 (BioGRID) [PMID 33961781]; CXCL16 (BioGRID) [PMID 32296183]; CYB561 (IntAct/BioGRID) [PMID 32296183]; CYB5R3 (IntAct/BioGRID) [PMID 32296183]; DCAF13 (BioGRID) [PMID 33961781]; DDX46 (BioGRID) [PMID 33961781]; DEFB103A (IntAct/BioGRID) [PMID 32296183]; DEFB103B (IntAct/BioGRID) [PMID 32296183].
TMEM14B interacts with DGAT2L6 (IntAct/BioGRID) [PMID 32296183]; DHRSX (IntAct/BioGRID) [PMID 32296183]; DHX38 (BioGRID) [PMID 33961781]; DIDO1 (BioGRID) [PMID 33961781]; EBP (IntAct/BioGRID) [PMID 32296183]; EI24 (IntAct/BioGRID) [PMID 32296183]; ELOA (BioGRID) [PMID 33961781]; EMC6 (IntAct/BioGRID) [PMID 32296183]; EPHX4 (IntAct/BioGRID) [PMID 32296183]; ERGIC3 (IntAct/BioGRID) [PMID 32296183]; ESF1 (BioGRID) [PMID 33961781]; EXTL1 (IntAct/BioGRID) [PMID 32296183]; FA2H (IntAct/BioGRID) [PMID 32296183]; FADS6 (IntAct/BioGRID) [PMID 32296183]; FAM209A (IntAct/BioGRID) [PMID 32296183]; FCER1G (BioGRID) [PMID 32296183]; FHL3 (BioGRID) [PMID 21516116]; FIS1 (IntAct/BioGRID) [PMID 32296183]; FKBP8 (IntAct/BioGRID) [PMID 32296183]; FXYD6 (BioGRID) [PMID 32296183]; GDAP1 (IntAct/BioGRID) [PMID 32296183]; GIMAP1 (IntAct/BioGRID) [PMID 32296183]; GPR152 (IntAct/BioGRID) [PMID 32296183]; GPX8 (IntAct/BioGRID) [PMID 32296183]; GYPA (IntAct/BioGRID) [PMID 32296183].
TMEM14B interacts with GYPC (IntAct/BioGRID) [PMID 32296183]; HEXB (IntAct/BioGRID) [PMID 32296183]; HIBADH (IntAct/BioGRID) [PMID 32296183]; HIGD1C (IntAct/BioGRID) [PMID 32296183]; HMOX1 (IntAct/BioGRID) [PMID 32296183]; HMOX2 (IntAct/BioGRID) [PMID 32296183]; HSD17B11 (IntAct/BioGRID) [PMID 32296183]; HSD3B1 (IntAct/BioGRID) [PMID 32296183]; IER3IP1 (IntAct/BioGRID) [PMID 32296183]; IFITM3 (IntAct/BioGRID) [PMID 32296183]; INSIG2 (IntAct/BioGRID) [PMID 32296183]; ITGAM (IntAct/BioGRID) [PMID 32296183]; JAGN1 (IntAct/BioGRID) [PMID 32296183]; KCNA1 (IntAct/BioGRID) [PMID 32296183]; KCNK1 (IntAct/BioGRID) [PMID 32296183]; KHDRBS2 (IntAct/BioGRID) [PMID 21516116]; LEPROTL1 (IntAct/BioGRID) [PMID 32296183]; LMNA (BioGRID) [PMID 24623722]; LPAR3 (IntAct/BioGRID) [PMID 32296183]; LRCH1 (IntAct/BioGRID) [PMID 32296183]; LSM14A (BioGRID) [PMID 33961781]; MAL2 (IntAct/BioGRID) [PMID 32296183]; MARCHF5 (IntAct/BioGRID) [PMID 32296183]; MEOX2 (BioGRID) [PMID 32296183]; MFAP1 (BioGRID) [PMID 33961781].
TMEM14B interacts with MFSD12 (IntAct/BioGRID) [PMID 32296183]; MFSD5 (IntAct/BioGRID) [PMID 32296183]; MGAM (IntAct/BioGRID) [PMID 32296183]; MID2 (IntAct/BioGRID) [PMID 21516116]; MMD2 (IntAct/BioGRID) [PMID 32296183]; MS4A13 (IntAct/BioGRID) [PMID 32296183]; MS4A4A (IntAct/BioGRID) [PMID 32296183]; NAT8 (IntAct/BioGRID) [PMID 32296183]; NCALD (BioGRID) [PMID 21516116]; NCOA5 (BioGRID) [PMID 33961781]; NCSTN (BioGRID) [PMID 22939629]; NDUFA3 (IntAct/BioGRID) [PMID 32296183]; NEU1 (IntAct/BioGRID) [PMID 32296183]; NINJ1 (IntAct/BioGRID) [PMID 32296183]; NINJ2 (IntAct/BioGRID) [PMID 32296183]; NIPAL3 (IntAct/BioGRID) [PMID 32296183]; NKAPD1 (BioGRID) [PMID 33961781]; NSRP1 (BioGRID) [PMID 33961781]; ORMDL1 (IntAct/BioGRID) [PMID 32296183]; OTULINL (IntAct/BioGRID) [PMID 32296183]; PAGE1 (IntAct/BioGRID) [PMID 32296183]; PDPN (IntAct/BioGRID) [PMID 32296183]; PDZK1IP1 (IntAct/BioGRID) [PMID 32296183]; PEX11G (IntAct/BioGRID) [PMID 32296183]; PIGF (IntAct/BioGRID) [PMID 32296183].
TMEM14B interacts with PLLP (IntAct/BioGRID) [PMID 32296183]; PLP1 (IntAct/BioGRID) [PMID 32296183]; PLP2 (IntAct/BioGRID) [PMID 32296183]; PMP22 (IntAct/BioGRID) [PMID 32296183]; PNLIPRP1 (IntAct/BioGRID) [PMID 32296183]; PPHLN1 (BioGRID) [PMID 33961781]; PPIG (BioGRID) [PMID 33961781]; PPP2R3B (IntAct/BioGRID) [PMID 21516116]; PRAF2 (IntAct/BioGRID) [PMID 32296183]; PRH1 (BioGRID) [PMID 32296183]; PRH2 (BioGRID) [PMID 32296183]; PRPF38A (BioGRID) [PMID 33961781]; PRPF38B (BioGRID) [PMID 33961781]; PRRC2A (BioGRID) [PMID 33961781]; PRTFDC1 (BioGRID) [PMID 21516116]; PSMD3 (BioGRID) [PMID 21516116]; PTPMT1 (IntAct/BioGRID) [PMID 32296183]; RABAC1 (IntAct/BioGRID) [PMID 32296183]; RBM15B (BioGRID) [PMID 33961781]; RBMXL1 (BioGRID) [PMID 33961781]; RHD (IntAct/BioGRID) [PMID 32296183]; RHOT2 (IntAct/BioGRID) [PMID 32296183]; RP9 (BioGRID) [PMID 33961781]; RRP36 (BioGRID) [PMID 33961781]; SAR1B (IntAct/BioGRID) [PMID 32296183].
TMEM14B interacts with SCAMP5 (IntAct/BioGRID) [PMID 32296183]; SCN3B (IntAct/BioGRID) [PMID 32296183]; SCRG1 (IntAct/BioGRID) [PMID 32296183]; SDHA (BioGRID) [PMID 22939629]; SERF1A (IntAct/BioGRID) [PMID 32296183]; SERF1B (IntAct/BioGRID) [PMID 32296183]; SERP1 (IntAct/BioGRID) [PMID 32296183]; SERP2 (IntAct/BioGRID) [PMID 32296183]; SFPQ (BioGRID) [PMID 33961781]; SFSWAP (BioGRID) [PMID 33961781]; SFT2D1 (IntAct/BioGRID) [PMID 32296183]; SFT2D2 (IntAct/BioGRID) [PMID 32296183]; SFXN1 (IntAct/BioGRID) [PMID 22939629, 32296183]; SFXN2 (IntAct/BioGRID) [PMID 32296183]; SFXN3 (IntAct/BioGRID) [PMID 32296183]; SH2D3C (IntAct/BioGRID) [PMID 31980649]; SLC16A10 (IntAct/BioGRID) [PMID 32296183]; SLC16A13 (IntAct/BioGRID) [PMID 32296183]; SLC18A1 (IntAct/BioGRID) [PMID 32296183]; SLC19A3 (IntAct/BioGRID) [PMID 32296183]; SLC2A6 (IntAct/BioGRID) [PMID 32296183]; SLC30A3 (IntAct/BioGRID) [PMID 32296183]; SLC30A8 (IntAct/BioGRID) [PMID 32296183]; SLC35A4 (IntAct/BioGRID) [PMID 32296183]; SLC35C2 (IntAct/BioGRID) [PMID 32296183].
TMEM14B interacts with SLC35E3 (IntAct/BioGRID) [PMID 32296183]; SLC35E4 (IntAct/BioGRID) [PMID 32296183]; SLC35F1 (IntAct/BioGRID) [PMID 32296183]; SLC35F6 (IntAct/BioGRID) [PMID 32296183]; SLC35G1 (IntAct/BioGRID) [PMID 32296183]; SLC39A2 (IntAct/BioGRID) [PMID 32296183]; SLC39A7 (IntAct/BioGRID) [PMID 32296183]; SLC48A1 (IntAct/BioGRID) [PMID 32296183]; SLC7A8 (IntAct/BioGRID) [PMID 32296183]; SLTM (BioGRID) [PMID 33961781]; SMAGP (IntAct/BioGRID) [PMID 32296183]; SMPD2 (IntAct/BioGRID) [PMID 32296183]; SNIP1 (BioGRID) [PMID 33961781]; SNW1 (BioGRID) [PMID 33961781]; SPRY2 (BioGRID) [PMID 21516116]; SQLE (IntAct/BioGRID) [PMID 32296183]; SRSF3 (BioGRID) [PMID 22939629]; SRSF5 (BioGRID) [PMID 22939629]; ST6GAL2 (IntAct/BioGRID) [PMID 32296183]; STOM (IntAct/BioGRID) [PMID 32296183]; STX12 (IntAct/BioGRID) [PMID 32296183]; STX3 (IntAct/BioGRID) [PMID 32296183]; STX6 (IntAct/BioGRID) [PMID 32296183]; STX8 (IntAct/BioGRID) [PMID 32296183]; SUCNR1 (IntAct/BioGRID) [PMID 32296183].
TMEM14B interacts with SYNGR1 (IntAct/BioGRID) [PMID 32296183]; SYNJ2BP (IntAct/BioGRID) [PMID 32296183]; TAP1 (IntAct/BioGRID) [PMID 32296183]; TAS2R19 (IntAct/BioGRID) [PMID 32296183]; TBC1D20 (IntAct/BioGRID) [PMID 32296183]; TEX44 (IntAct/BioGRID) [PMID 32296183]; THBD (IntAct/BioGRID) [PMID 32296183]; TIMM22 (IntAct/BioGRID) [PMID 32296183]; TIMM23 (IntAct/BioGRID) [PMID 32296183]; TIMMDC1 (IntAct/BioGRID) [PMID 32296183]; TJP2 (BioGRID) [PMID 33961781]; TLCD1 (IntAct/BioGRID) [PMID 32296183]; TM4SF4 (IntAct/BioGRID) [PMID 32296183]; TMEM11 (IntAct/BioGRID) [PMID 32296183]; TMEM120A (IntAct/BioGRID) [PMID 32296183]; TMEM120B (IntAct/BioGRID) [PMID 32296183]; TMEM121 (IntAct/BioGRID) [PMID 32296183]; TMEM147 (IntAct/BioGRID) [PMID 32296183]; TMEM14A (IntAct/BioGRID) [PMID 32296183]; TMEM14C (IntAct/BioGRID) [PMID 32296183]; TMEM187 (IntAct/BioGRID) [PMID 32296183]; TMEM19 (IntAct/BioGRID) [PMID 32296183]; TMEM199 (IntAct/BioGRID) [PMID 32296183]; TMEM203 (IntAct/BioGRID) [PMID 32296183]; TMEM220 (IntAct/BioGRID) [PMID 32296183].
TMEM14B interacts with TMEM222 (IntAct/BioGRID) [PMID 32296183]; TMEM229B (IntAct/BioGRID) [PMID 32296183]; TMEM243 (IntAct/BioGRID) [PMID 32296183]; TMEM254 (IntAct/BioGRID) [PMID 32296183]; TMEM255B (IntAct/BioGRID) [PMID 32296183]; TMEM267 (IntAct/BioGRID) [PMID 32296183]; TMEM42 (IntAct/BioGRID) [PMID 32296183]; TMEM50A (IntAct/BioGRID) [PMID 32296183]; TMEM50B (IntAct/BioGRID) [PMID 32296183]; TMEM51 (IntAct/BioGRID) [PMID 32296183]; TMEM60 (IntAct/BioGRID) [PMID 32296183]; TMEM69 (IntAct/BioGRID) [PMID 32296183]; TMEM97 (IntAct/BioGRID) [PMID 32296183]; TMIE (BioGRID) [PMID 32296183]; TMUB1 (IntAct/BioGRID) [PMID 32296183]; TMX2 (IntAct/BioGRID) [PMID 32296183]; TOMM6 (IntAct/BioGRID) [PMID 32296183]; TOP1 (BioGRID) [PMID 33961781]; TRIM25 (BioGRID) [PMID 29117863]; TSPAN2 (IntAct/BioGRID) [PMID 32296183]; TSPO (IntAct/BioGRID) [PMID 32296183]; TVP23B (IntAct/BioGRID) [PMID 32296183]; UBE2J1 (IntAct/BioGRID) [PMID 32296183]; UBE2J2 (IntAct/BioGRID) [PMID 32296183]; UBE3A (IntAct/BioGRID) [PMID 32296183].
TMEM14B interacts with UBIAD1 (IntAct/BioGRID) [PMID 32296183]; UBXN8 (IntAct/BioGRID) [PMID 32296183]; UNC50 (IntAct/BioGRID) [PMID 32296183]; UNC93A (IntAct/BioGRID) [PMID 32296183]; UTP11 (BioGRID) [PMID 33961781]; VAMP1 (IntAct/BioGRID) [PMID 32296183]; VAMP5 (IntAct/BioGRID) [PMID 32296183]; VRK2 (IntAct/BioGRID) [PMID 32296183]; VTI1B (IntAct/BioGRID) [PMID 32296183]; WDR46 (BioGRID) [PMID 33961781]; YIF1A (IntAct/BioGRID) [PMID 32296183]; YIPF1 (IntAct/BioGRID) [PMID 32296183]; YIPF2 (IntAct/BioGRID) [PMID 32296183]; YIPF4 (IntAct/BioGRID) [PMID 32296183]; YIPF6 (IntAct/BioGRID) [PMID 32296183]; ZC3H13 (BioGRID) [PMID 33961781]; ZC3H4 (BioGRID) [PMID 33961781]; ZDHHC11 (IntAct/BioGRID) [PMID 32296183]; ZDHHC22 (IntAct/BioGRID) [PMID 32296183]; ZDHHC24 (IntAct/BioGRID) [PMID 32296183]; ZFC3H1 (BioGRID) [PMID 33961781]; ZFPL1 (IntAct/BioGRID) [PMID 32296183].